Organism: Homo sapiens
Source: Harmonizome dataset Biocarta Pathways
Set type: pathway
Association: protein-pathway associations from curated pathways
Measurement: association by literature curation

Genes (10):
- C3 (complement C3)
- C5 (complement C5)
- C6 (complement C6)
- C7 (complement C7)
- C8A (complement C8 alpha chain)
- C8B (complement C8 beta chain)
- C8G (complement C8 gamma chain)
- C9 (complement C9)
- CFD (complement factor D)
- CFP (complement factor properdin)

Set: alternative complement pathway
The alternative pathway is one of the three biochemical pathways of the complement system. Stable activation of the alternative pathway occurs on microbial cell surfaces. (Pathway Ontology, PW_0000505)
Link: http://cgap.nci.nih.gov/Pathways/BioCarta/h_alternativePathway
